GMPPB
Homo sapiens, miEAA, miRTarBase mature

microRNAs (12):
- hsa-miR-1247-3p
- hsa-miR-148b-3p
- hsa-miR-193b-3p
- hsa-miR-328-3p
- hsa-miR-34b-3p
- hsa-miR-3614-5p
- hsa-miR-4422
- hsa-miR-4722-5p
- hsa-miR-4768-3p
- hsa-miR-6165
- hsa-miR-6500-3p
- hsa-miR-6835-3p
